GO term: myelin maintenance
Species: Homo sapiens
Database: Gene Ontology annotations
Description: The process of preserving the structure and function of mature myelin. This includes maintaining the compact structure of myelin necessary for its electrical insulating characteristics as well as the structure of non-compact regions such as Schmidt-Lantermann clefts and paranodal loops. This does not include processes responsible for maintaining the nodes of Ranvier, which are not part of the myelin sheath.
Identifier: GO:0043217
Synonyms: myelin sheath maintenance
Parent terms: is a plasma membrane organization; part of myelination
Child terms with annotated genes: central nervous system myelin maintenance (5); peripheral nervous system myelin maintenance (5)
Aspect: biological process
Evidence codes: IEA electronic annotation; IMP mutant phenotype; ISS sequence or structural similarity

Genes annotated directly (6):
- ABCD1 (ATP binding cassette subfamily D member 1): involved in, ISS; IEA
- CNP (2',3'-cyclic nucleotide 3' phosphodiesterase): involved in, ISS; IEA
- DEGS1 (delta 4-desaturase, sphingolipid 1): involved in, IMP PMID:30620337; IMP PMID:30620338
- ABCD2 (ATP binding cassette subfamily D member 2): involved in, ISS; IEA
- EPB41L3 (erythrocyte membrane protein band 4.1 like 3): involved in, ISS
- CXCR4 (C-X-C motif chemokine receptor 4): involved in, ISS

Further genes annotated to more specific terms (10):
CLU, FA2H, MIR26A1, MYRF, NDRG1, PALS1, PLEC, PRX, PTEN, SOD1
